viable small vegetative cell with slow cell growth
Schizosaccharomyces pombe, PomBase single-locus phenotype annotations

A cell morphology phenotype in which a vegetatively growing cell is viable, but elongates at a slower rate than normal and divides with an abnormally low volume.

Identifier: FYPO:0006823
Synonyms: small viable vegetative cell with slow cell growth; viable small cell with slow cell growth during vegetative growth
Parent terms: is a viable small vegetative cell; is a slow vegetative cell growth

Genes whose perturbation gives this phenotype (2):
- gls1 (glucosidase I Gls1): gls1delta (deletion, cell growth assay) PMID:30389790
- lac1 (sphingosine N-acyltransferase Lac1): lac1delta (deletion, microscopy) PMID:35008733
